GO term: intracellular calcium ion homeostasis
Species: Dictyostelium discoideum
Database: Gene Ontology annotations
Description: A homeostatic process involved in the maintenance of a steady state level of calcium ions within a cell.
Identifier: GO:0006874
Synonyms: cellular calcium ion homeostasis
Parent terms: is a intracellular monoatomic cation homeostasis; is a calcium ion homeostasis
Child terms with annotated genes: endoplasmic reticulum calcium ion homeostasis (3); mitochondrial calcium ion homeostasis (2)
Aspect: biological process
Evidence codes: IBA biological aspect of ancestor; IMP mutant phenotype

Genes annotated directly (4):
- DDB_G0291275 (hypothetical protein): acts upstream of or within, IMP PMID:22357942
- lvsA (BEACH domain-containing protein): acts upstream of or within, IMP PMID:16787542
- nxnA (annexin VII): acts upstream of or within, IMP PMID:16762449; IMP PMID:7657724
- rtoA (hypothetical protein): acts upstream of or within, IMP PMID:11330860

Genes annotated directly: involved in, IBA (4):
CAX1, ctaA, DDB_G0278609, DDB_G0286639

Further genes annotated to more specific terms (5):
DDB_G0280235, DDB_G0281489, DDB_G0286429, DDB_G0287825, selk
